CORUM
Organism: Mus musculus
Source: Enrichr
Each entry lists subunits of a protein complex or assembly.

## Cd3e-Nck1-Mink1 complex (mouse)
Genes: Mink1, Cd3e, Nck1

## Cd3g-Cd3e complex (mouse)
Genes: Cd3g, Cd3e

## Cd3g-Cd3e-Cd247-Canx complex (mouse)
Genes: Canx, Cd3g, Cd247, Cd3e

## Cd74-Cd44 receptor complex (mouse)
Genes: Cd74, Cd44

## Cdh23-Myo1c complex (mouse)
Genes: Myo1c, Cdh23

## Cdk5-Cdk5r1 complex (mouse)
Genes: Cdk5, Cdk5r1

## Cdk5-Cdk5r1-Pctk1 complex (mouse)
Genes: Cdk5, Cdk5r1, Cdk16

## Cdk5-c-Abl-Cables complex (mouse)
Genes: Cdk5, Cables1, Abl1

## Cebpa-Smarca2 complex (mouse)
Genes: Cebpa, Smarca2

## Cohesin complex, incomplete (Smc1b, Crest/Ss18I1) (mouse)
Genes: Ss18l1, Smc1b

## Cohesin complex, incomplete (Smc1b, Sycp1, Crest/Ss18I1) (mouse)
Genes: Ss18l1, LOC100045404, Smc1b

## Cohesin complex, incomplete (Smc3, Sycp1, Crest/Ss18I1) (mouse)
Genes: Ss18l1, GM8892, LOC100045404

## Cohesin complex, incomplete (Smc4, Crest/Ss18I1) (mouse)
Genes: Ss18l1, Smc4

## Cohesin complex, incomplete (Stag3, Scp1, Ss181) (mouse)
Genes: Ss18l1, Stag3, LOC100045404

## Cohesin complex, incomplete (Stag3, Sycp3) (mouse)
Genes: Stag3, Sycp3

## Cohesin complex, incomplete (Sycp1, Crest/Ss18I1, Rec8) (mouse)
Genes: Rec8, Ss18l1, LOC100045404

## Cohesin complex, incomplete (Sycp2, Crest/Ss18I1) (mouse)
Genes: Ss18l1, Sycp2

## Crb1-Mupp1-Pals1-Mpp4 complex (mouse)
Genes: Crb1, Mpp4, Pals1, Mpdz

## Cyclin D1-associated protein complex (mouse)
Genes: Ccnd1, Cdkn1a, Cdk4, Hspa1b

## CyclinB1-Cdc2 complex (mouse)
Genes: Ccnb1-ps, Cdk1

## Cytosolic multicomponent signaling complex, anti-CD40 stimulated, (Ikbkg, Map3k1, Traf2, Ube2n) (mouse)
Genes: Map3k1, LOC100046119, Traf2, Ikbkg

## DCS complex (Ptbp1, Ptbp2, Hnrph1, Hnrpf) (mouse)
Genes: Ptbp1, Ptbp2, Gm11793, Hnrnph1

## DNA ligase IV-Xrcc4-DNA-protein kinase complex (mouse)
Genes: Xrcc4, Lig4, Prkdc

## DNA polymerase alpha (mouse)
Genes: Pola1, Pola2

## DNA polymerase alpha-primase complex (mouse)
Genes: Pola1, Pola2, Prim2, Prim1

## DNA polymerase delta complex (mouse)
Genes: Pold4, Pold1, Pold2, Pold3

## Daxx-Axin complex (mouse)
Genes: Daxx, Axin1

## Drosha complex (mouse)
Genes: Hnrnpm, Drosha, Ddx17, Ddx5, Hnrnph1, Gm13886, Dhx15, Dgcr8

## Dysbindin-pallidin-muted-beta-dystrobrevin complex (mouse)
Genes: Bloc1s6, Dtnb, Dtnbp1, Bloc1s5

## EB1-APC-mDia1 complex (mouse)
Genes: Apc, Diaph1, Gm8545

## EB1-APC-mDia2 complex (mouse)
Genes: Apc, Gm8545, Diaph3

## ERdj3-BiP complex (mouse)
Genes: Hspa5, Dnajb11

## Ecsit complex (Ecsit2-Smad1) (mouse)
Genes: Ecsit, Smad1

## Ecsit complex (Ecsit2-Smad4) (mouse)
Genes: Smad4, Ecsit

## Ecsit complex (Smad1-Smad4-Ecsit2) (mouse)
Genes: Smad4, Ecsit, Smad1

## Egasyn-glucuronidase complex (mouse)
Genes: Ces1e, Gusb

## Egfr-Grb2-mSos1 complex, EGF stimulated (mouse)
Genes: Grb2, Egfr, Sos1

## Epo-R-IP(3)R type II-TRPC2 complex (mouse)
Genes: Trpc2, Itpr2, Epor

## Epo-R-PLC-gamma 1-IP(3)R type II-TRPC2 signaling complex (mouse)
Genes: Trpc2, Itpr2, Plcg1, Epor

## Epo-R-PLC-gamma-TRPC2 complex (mouse)
Genes: Trpc2, Plcg1, Epor

